Phenotype: embryonic Malpighian tubule
Species: Drosophila melanogaster
Database: FlyBase phenotype annotations (phenotypic class, or the anatomical structure affected)
Description: Malpighian tubule of the embryo. By mid-embryogenesis when cell division ceases, a phase of tubule elongation starts, and the number of cells surrounding the lumen decreases from 6 to 10 to only 2.
Identifier: FBbt:00005634
Parent terms: is a Malpighian tubule
Child terms with annotated genes: embryonic posterior Malpighian tubule (5); embryonic anterior Malpighian tubule (11); embryonic specialized Malpighian tubule cell (2)

Genes whose perturbation gives this phenotype (32):
- arm (armadillo): arm<2> (germline clone) PMID:11128986
- barr (barren): barr<k14014> PMID:9927461
- baz (bazooka): baz<4> PMID:19567473
- bib (big brain): bib<1> PMID:1295737
- bly (bellyache): bly<2> PMID:8608920; bly<1> PMID:8608920
- btd (buttonhead): btd<XG> PMID:28306126
- cau (cauliflower): cau<1> PMID:28306126
- crb (crumbs): crb<8F105> PMID:8155580; crb<8F105> PMID:19567473
- crn (crooked neck): crn<EH3> PMID:28306126
- cv-c (crossveinless c): cv-c<M62> PMID:15843408
- e(y)3 (enhancer of yellow 3): e(y)3<EMSl>; e(y)3<EMSl> PMID:15616585
- fcl (foreclosed): fcl<1> PMID:28306126
- Gadd45 (Growth arrest and DNA damage-inducible 45): Gadd45<F17> PMID:33913484
- hkb (huckebein): hkb<gurt> PMID:19463947
- Inx2 (Innexin 2): Inx2<G0016> PMID:15047872
- Kr (Kruppel): Kr<9> PMID:3126398
- LanB1 (LanB1): LanB1<1B1> PMID:19906841
- lin (lines): lin<2> PMID:28306126
- mbc (myoblast city): mbc<unspecified> PMID:11128986
- mmy (mummy): mmy<1> PMID:28306126
- numb (numb): numb<796> PMID:11128986
- pim (pimples): pim<IL> PMID:28306126
- pnt (pointed): pnt<1> PMID:28306126
- raw (raw): raw<k03703> PMID:9927461
- rho (rhomboid): rho<7M43> PMID:28306126
- rols (rolling pebbles): rols<XX117> PMID:16169193; rols<5a> PMID:16169193; rols<EP3330> PMID:16169193
- sgg (shaggy): sgg<M11> (germline clone) PMID:11128986
- sgl (sugarless): sgl<08310> (germline clone) PMID:9342049
- sog (short gastrulation): sog<S6> PMID:28306126
- srp (serpent): srp<3> PMID:7913013; srp<2> PMID:7913013
- wal (walrus): wal<k14036> PMID:9927461
- zip (zipper): zip<2> PMID:9806782; zip<mhc-c1.3> PMID:9806782; zip<1> PMID:9806782

Further genes annotated to more specific terms (9):
Egfr, hth, Pvf1, Pvr, S, spi, svp, Ubx, vkg
